# ZNF2 (zinc finger protein 2)

Organism: Homo sapiens
Source: ChEA3 tissue library, endocrine glands
Content: genes co-expressed with the factor in samples of this tissue

Co-expressed genes (300):
DENND2C, MTATP8P1, WBP2NL, ROMO1, RPL21P135, RPL7P44, ARPC1A, ACTBP2, PUS10, SLC13A1, CTC-543D15.1, LILRA5, APOF, EEF1A1P7, AQP6, RPS26P31, CCL22, MTND1P10, SEC14L6, ABCA17P, SLC24A4, RP11-34P1.1, RP11-203F10.6, POLR2J4, EEF1A1P8,
CTD-2542C24.2, RP13-198D9.4, ACOT13, BCAS4, AMD1P4, RP11-599B13.6, PNPT1, SLX1A, ACTBP11, LA16C-3G11.7, EEF1A1P12, RASGRP3, MGC2752, FBXO36, FTH1P5, SCN3B, IGHVII-44-3, RPL21P134, AC139143.2, RBX1, RP11-804M7.1, FLT3LG, BANF1P3, SHISAL2A, RPS11P7,
SCAND1, TMEM213, RP11-889L3.1, HERC2P4, HSP90AB3P, RPP38, PRRT3, TAC4, MCUR1, MILR1, SLC26A8, RPS14P8, OPRD1, SPACA9, GPR137, POLR3K, RPL3P12, MICOS10, FTLP3, MTO1, AP003068.18, CD226, RP11-153M7.3, CRCP, CTC-451P13.1,
EEF1A1P10, MCRIP1, RPL21P33, TMEM68, RPSAP54, TCEA1P2, LYRM4, RP11-486A14.1, GDF9, USP9YP4, POTEG, LGI1, ACTG1P9, MMACHC, TMC1, ESCO2, RP11-297L17.6, CMC2, YBX1P6, HSPD1P6, TMEM217, UBBP4, AC019109.1, RHBG, IQCC,
HSP90AB2P, CTRC, NPC1L1, RP11-829H16.2, JSRP1, CHRNB4, CENPK, NME4, RILPL1, GOLGA6L1, RPL3P2, AL354828.2, MPP4, HNRNPA1P42, MTCO1P22, HAP1, RPL23AP57, LAMTOR1, ATP6V0CP3, CELP, CMB9-22P13.1, RP1-228H13.1, POMC, SPATA21, RP11-9D8.1,
QRSL1, RP11-505K1.1, BRWD1P1, LIPC, RP11-478C6.1, AC098817.5, RP11-598F17.2, UBE2V1P4, SDR42E1, RP11-782E2.2, NLGN4Y, RP11-149P14.1, VN1R70P, HNRNPRP2, KRTAP19-2, OR4R3P, RP11-144A16.5, RP11-163O19.1, RP11-29A2.1, RP13-146A14.1, UBTFL10, RP3-364H10.1, TRIM60P16, OR8J1, AC011225.1,
OR2AQ1P, RP1-209B9.2, RP11-753E22.2, RP11-758H6.1, RP5-884M20.4, RPL37P21, RP11-715L17.1, MTND1P26, RP1-43O17.1, AC002314.4, MTCO2P3, CTD-2533K21.3, RP1-32I10.11, AC005741.2, AC005609.2, DEFB108D, OR5AC2, PAXBP1P1, PGAM1P13, RCC2P2, RP1-300I2.3, RP11-167H9.1, RP11-350G8.4, RP11-402G3.6, RP11-402P6.6,
RP11-432M8.14, RP13-34L8.7, RP13-359K18.1, SLC2A13P1, FTLP18, OR4R2P, RP11-303G3.10, KRTAP19-4, OR4C50P, RPS21P8, RP11-157E21.2, AC138647.1, OR10AG1, RP3-437C15.2, DRAXINP1, CLUHP11, OR4S1, RP4-775C13.2, RP11-630H24.4, AC010731.6, CTD-2335L22.6, GU182351.11, LL22NC03-48A11.14, NDUFA12P1, OR5H4P,
PPATP2, RP11-118E9.1, RP11-279O22.1, RP11-539D10.1, RP11-656A10.1, RP11-745K9.2, RP11-813B8.2, TRIM60P10Y, TSPY25P, USP9YP8, MTND3P19, RP6-43L17.1, CT47A11, RP11-359P18.5, AC006133.7, CTD-2017D15.1, MRPS5P4, RP11-12K11.1, RP11-132E11.4, RP11-313I2.13, ABC12-47043100G14.2, ABC8-43014700C16.1, ABHD17AP7, AC005042.1, AC005626.3,
AC005794.1, AC006070.12, AC006133.3, AC006160.8, AC006328.1, AC006335.10, AC006335.6, AC006366.3, AC006390.4, AC006445.1, AC006499.9, AC006989.2, AC007115.3, AC007322.1, AC007322.5, AC007322.7, AC007742.3, AC007967.2, AC007967.4, AC008622.1, AC008641.1, AC008834.2, AC009121.1, LINC03052, AC009491.2,
AC009892.2, AC009947.2, AC009963.4, AC009969.1, AC010086.5, AC010141.6, AC010141.8, AC010154.2, AC010492.4, AC010518.2, AC010518.3, AC011380.1, AC012005.2, AC012306.2, AC012363.1, AC015818.6, AC016734.1, AC017019.1, AC018902.1, AC022210.1, AC026449.1, AC055866.1, AC063956.1, AC063956.2, AC069499.1,
AC073130.2, AC078974.2, AC087499.8, AC087651.1, AC087651.2, AC091304.1, AC092601.1, AC092628.3, AC097463.2, AC098784.1, AC103563.6, AC104581.1, AC105009.1, AC114755.2, AC126407.1, AC127391.3, AC133104.2, AC137675.1, AF196972.10, AF228730.5, AF254982.2, AL049872.1, AL133475.1, AL135842.1, AL138751.1
